Gene list: Cnida
Species: Homo sapiens
Database: Harmonizome dataset COMPARTMENTS Text-mining Protein Localization Evidence Scores 2025
Link: http://amigo.geneontology.org/amigo/term/GO:0140022
Set type: cellular component
Association: protein-cellular component associations from automated text-mining of biomedical literature
Measurement: association by text-mining

Genes (80):
- ADIG (adipogenin)
- NVL (nuclear VCP like)
- FAIM (Fas apoptotic inhibitory molecule)
- HMCN2 (hemicentin 2)
- SHPK (sedoheptulokinase)
- LINS1 (lines homolog 1)
- PPIH (peptidylprolyl isomerase H)
- LYNX1 (Ly6/neurotoxin 1)
- GLIPR2 (GLI pathogenesis related 2)
- CTNNBL1 (catenin beta like 1)
- KCNA6 (potassium voltage-gated channel subfamily A member 6)
- KCNC2 (potassium voltage-gated channel subfamily C member 2)
- PLA2G15 (phospholipase A2 group XV)
- ACR (acrosin)
- CRISP1 (cysteine rich secretory protein 1)
- KCNC4 (potassium voltage-gated channel subfamily C member 4)
- NT5C1A (5'-nucleotidase, cytosolic IA)
- PRKG2 (protein kinase cGMP-dependent 2)
- CRISP2 (cysteine rich secretory protein 2)
- HMCN1 (hemicentin 1)
- DCC (DCC netrin 1 receptor)
- BPIFA1 (BPI fold containing family A member 1)
- ASIC1 (acid sensing ion channel subunit 1)
- TXNL4B (thioredoxin like 4B)
- CRISP3 (cysteine rich secretory protein 3)
- GCAT (glycine C-acetyltransferase)
- CRYGC (crystallin gamma C)
- PLA2G1B (phospholipase A2 group IB)
- TBXAS1 (thromboxane A synthase 1)
- KCNA3 (potassium voltage-gated channel subfamily A member 3)
- PPIG (peptidylprolyl isomerase G)
- CYP21A2 (cytochrome P450 family 21 subfamily A member 2)
- POU4F2 (POU class 4 homeobox 2)
- SNRNP200 (small nuclear ribonucleoprotein U5 subunit 200)
- CYP46A1 (cytochrome P450 family 46 subfamily A member 1)
- C4BPA (complement component 4 binding protein alpha)
- CPA4 (carboxypeptidase A4)
- ASIC3 (acid sensing ion channel subunit 3)
- FAM20C (FAM20C golgi associated secretory pathway kinase)
- PTGIS (prostaglandin I2 synthase)
- TPT1 (tumor protein, translationally-controlled 1)
- ASIC2 (acid sensing ion channel subunit 2)
- VDAC2 (voltage dependent anion channel 2)
- RECK (reversion inducing cysteine rich protein with kazal motifs)
- PLTP (phospholipid transfer protein)
- CTRB2 (chymotrypsinogen B2)
- CTRB1 (chymotrypsinogen B1)
- CYP26A1 (cytochrome P450 family 26 subfamily A member 1)
- KCNC1 (potassium voltage-gated channel subfamily C member 1)
- HBA1 (hemoglobin subunit alpha 1)
- REEP5 (receptor accessory protein 5)
- CYP51A1 (cytochrome P450 family 51 subfamily A member 1)
- CES1 (carboxylesterase 1)
- HBA2 (hemoglobin subunit alpha 2)
- CYP24A1 (cytochrome P450 family 24 subfamily A member 1)
- BMP1 (bone morphogenetic protein 1)
- PKD1 (polycystin 1, transient receptor potential channel interacting)
- KCNA2 (potassium voltage-gated channel subfamily A member 2)
- KCNA1 (potassium voltage-gated channel subfamily A member 1)
- DEFB1 (defensin beta 1)
- PRKD2 (protein kinase D2)
- CYP27B1 (cytochrome P450 family 27 subfamily B member 1)
- SUCO (SUN domain containing ossification factor)
- CTSC (cathepsin C)
- C1R (complement C1r)
- CAPN1 (calpain 1)
- PAX2 (paired box 2)
- PLA2G2A (phospholipase A2 group IIA)
- H2BC9 (H2B clustered histone 9)
- CYP17A1 (cytochrome P450 family 17 subfamily A member 1)
- CYP27A1 (cytochrome P450 family 27 subfamily A member 1)
- PANX1 (pannexin 1)
- P4HB (prolyl 4-hydroxylase subunit beta)
- HBB (hemoglobin subunit beta)
- MMEL1 (membrane metalloendopeptidase like 1)
- C1S (complement C1s)
- PRKD1 (protein kinase D1)
- RNF7 (ring finger protein 7)
- KCNH2 (potassium voltage-gated channel subfamily H member 2)
- POLI (DNA polymerase iota)
